positive regulation of DNA-templated transcription (GO:0045893)
Rattus norvegicus, miEAA, GO Annotations indirect mature

microRNAs (60):
rno-miR-107-3p, rno-miR-27a-5p, rno-miR-19b-3p, rno-miR-133b-3p, rno-miR-338-3p, rno-miR-383-5p, rno-miR-503-5p, rno-miR-1-3p, rno-miR-103-3p, rno-miR-133a-5p, rno-miR-208b-3p, rno-miR-9a-5p, rno-miR-200a-3p, rno-miR-433-3p, rno-miR-96-5p, rno-miR-30a-5p, rno-miR-290, rno-miR-29b-3p, rno-miR-29a-3p, rno-miR-135a-5p, rno-miR-206-3p, rno-miR-222-3p, rno-miR-98-5p, rno-miR-7a-5p, rno-miR-101a-3p,
rno-miR-7b, rno-miR-17-5p, rno-miR-320-3p, rno-miR-132-3p, rno-miR-212-3p, rno-miR-382-5p, rno-miR-34a-3p, rno-miR-27b-3p, rno-miR-27a-3p, rno-miR-378a-3p, rno-miR-30e-5p, rno-miR-93-5p, rno-miR-34a-5p, rno-miR-30b-5p, rno-miR-146b-5p, rno-miR-124-3p, rno-miR-182, rno-miR-221-3p, rno-miR-21-5p, rno-miR-23b-5p, rno-miR-203a-3p, rno-miR-25-3p, rno-miR-18a-5p, rno-miR-130a-3p, rno-miR-146a-5p,
rno-miR-181a-5p, rno-miR-133a-3p, rno-miR-363-3p, rno-let-7d-3p, rno-miR-187-3p, rno-miR-190a-5p, rno-miR-30c-5p, rno-miR-31a-5p, rno-let-7a-5p, rno-miR-145-5p
